Organism: Xenopus tropicalis
Source: Gene Ontology annotations
Aspect: cellular component
Further genes annotated only to more specific terms: 4737
Evidence codes: IBA biological aspect of ancestor; IEA electronic annotation

Genes annotated directly (3):
- cib2 (calcium and integrin binding family member 2): is active in, IBA
- itgb1bp1 (integrin subunit beta 1 binding protein 1): located in, IEA | is active in, IBA
- thsd1 (thrombospondin type 1 domain containing 1): is active in, IBA

Genes annotated directly: located in, IEA (95):
- LOC100492853 (extracellular calcium-sensing receptor)
- dbn1 (drebrin 1)
- LOC100492682 (extracellular calcium-sensing receptor)
- tacr1 (tachykinin receptor 1)
- LOC100493960 (extracellular calcium-sensing receptor)
- LOC105947848 (mucin-3A-like)
- LOC116408576
- LOC105946966 (extracellular calcium-sensing receptor)
- hmcn2 (hemicentin 2)
- LOC101732966 (extracellular calcium-sensing receptor)
- LOC105946962 (taste receptor type 1 member 1)
- tgfbi (transforming growth factor beta induced)
- LOC116409582 (extracellular calcium-sensing receptor-like)
- LOC116408577
- LOC100496339 (extracellular calcium-sensing receptor)
- nid2 (nidogen 2)
- ank1 (ankyrin 1)
- LOC116409579 (extracellular calcium-sensing receptor-like)
- LOC116408745
- LOC101732687 (extracellular calcium-sensing receptor)
- muc4.2 (mucin 4 gene 2)
- LOC101731846 (extracellular calcium-sensing receptor)
- LOC101732030 (extracellular calcium-sensing receptor)
- lamb3 (laminin subunit beta 3)
- LOC100493298 (extracellular calcium-sensing receptor-like)
- muc4
- LOC100496766 (extracellular calcium-sensing receptor-like)
- LOC100492137 (extracellular calcium-sensing receptor)
- LOC116409573 (extracellular calcium-sensing receptor-like)
- LOC100496648 (extracellular calcium-sensing receptor)
- LOC100497126 (vomeronasal type-2 receptor 26)
- LOC100494622 (extracellular calcium-sensing receptor)
- tecta (tectorin alpha gene 1)
- impg1 (interphotoreceptor matrix proteoglycan 1)
- adgre2 (adhesion G protein-coupled receptor E2)
- LOC100493185 (vomeronasal type-2 receptor 116)
- LOC100491854 (taste receptor type 1 member 1)
- nid1 (nidogen 1)
- LOC108648108 (extracellular calcium-sensing receptor)
- LOC116411052 (extracellular calcium-sensing receptor-like)
- LOC116409581 (extracellular calcium-sensing receptor-like)
- LOC100496596 (extracellular calcium-sensing receptor-like)
- ccn2 (cellular communication network factor 2)
- LOC116409832 (mucin-3B-like)
- LOC100494461 (extracellular calcium-sensing receptor)
- csnk1g2 (casein kinase 1 gamma 2)
- LOC100491800 (extracellular calcium-sensing receptor)
- cdc42
- LOC105946967 (uncharacterized LOC105946967)
- nox4 (NADPH oxidase 4)
- LOC100493016 (extracellular calcium-sensing receptor)
- LOC100492347 (extracellular calcium-sensing receptor)
- LOC108646252 (extracellular calcium-sensing receptor-like)
- dst (dystonin)
- fbln2 (fibulin 2)
- LOC101733703 (extracellular calcium-sensing receptor)
- LOC105946957 (extracellular calcium-sensing receptor)
- LOC100492970 (extracellular calcium-sensing receptor)
- LOC100494776 (extracellular calcium-sensing receptor)
- LOC100491180 (extracellular calcium-sensing receptor)
- LOC108648105 (extracellular calcium-sensing receptor)
- LOC116409583 (extracellular calcium-sensing receptor-like)
- tas1r1 (taste 1 receptor member 1)
- umodl1 (uromodulin like 1)
- LOC116409576 (extracellular calcium-sensing receptor-like)
- vn2r1 (vomeronasal 2 receptor 1)
- LOC100495545 (uncharacterized LOC100495545)
- cask (calcium/calmodulin-dependent serine protein kinase (MAGUK family))
- LOC100496966 (vomeronasal type-2 receptor 1-like)
- LOC100485319 (mucin-4)
- muc4l.2 (mucin 4 like gene 2)
- LOC100493136 (extracellular calcium-sensing receptor)
- exoc8 (exocyst complex component 8)
- LOC108646253 (vomeronasal type-2 receptor 26)
- LOC116409830 (mucin-3A-like)
- LOC100496494 (extracellular calcium-sensing receptor-like)
- LOC108648104 (extracellular calcium-sensing receptor)
- LOC116409571 (mucin-17-like)
- tacr3 (tachykinin receptor 3)
- LOC101733755 (extracellular calcium-sensing receptor)
- tectb (tectorin beta)
- LOC100495404 (vomeronasal type-2 receptor 1)
- LOC100496182 (vomeronasal type-2 receptor 116)
- LOC100490910 (serine-rich adhesin for platelets-like)
- slc24a4 (solute carrier family 24 member 4)
- LOC100494394 (netrin-4)
- LOC101730641 (extracellular calcium-sensing receptor)
- LOC108648106 (extracellular calcium-sensing receptor-like)
- utrn (utrophin)
- LOC105946955 (vomeronasal type-2 receptor 26)
- LOC100488863 (extracellular calcium-sensing receptor)
- exoc2 (exocyst complex component 2)
- slc24a3 (solute carrier family 24 (sodium/potassium/calcium exchanger), member 3)
- LOC100494298 (extracellular calcium-sensing receptor)
- LOC116409580 (extracellular calcium-sensing receptor-like)

GO term: cell periphery
The broad region around and including the plasma membrane of a cell, encompassing the cell cortex (inside the cell), the plasma membrane, and any external encapsulating structures.
Identifier: GO:0071944
Parent terms: is a cellular anatomical structure
Child terms with annotated genes: plasma membrane (4739); cell cortex (136)
